# NoRC negatively regulates rRNA expression

Organism: Homo sapiens
Source: Harmonizome dataset Reactome Pathways 2024
Set type: pathway
Association: protein-pathway associations from curated pathways
Measurement: association by literature curation

Genes (74):
- SAP30L (SAP30 like)
- SIN3B (SIN3 transcription regulator family member B)
- H2BC14 (H2B clustered histone 14)
- SAP130 (Sin3A associated protein 130)
- POLR2K (RNA polymerase II, I and III subunit K)
- GTF2H2 (general transcription factor IIH subunit 2)
- H2AB1 (H2A.B variant histone 1)
- POLR1B (RNA polymerase I subunit B)
- ARID4B (AT-rich interaction domain 4B)
- H2AJ (H2A.J histone)
- H3C15 (H3 clustered histone 15)
- H2AZ2 (H2A.Z variant histone 2)
- H2BC4 (H2B clustered histone 4)
- H2BC17 (H2B clustered histone 17)
- H2BC1 (H2B clustered histone 1)
- H2BC12 (H2B clustered histone 12)
- H2BC26 (H2B clustered histone 26)
- GTF2H1 (general transcription factor IIH subunit 1)
- HDAC1 (histone deacetylase 1)
- DNMT1 (DNA methyltransferase 1)
- POLR1E (RNA polymerase I subunit E)
- H2AC7 (H2A clustered histone 7)
- ERCC3 (ERCC excision repair 3, TFIIH core complex helicase subunit)
- H3C8 (H3 clustered histone 8)
- SAP30 (Sin3A associated protein 30)
- POLR1A (RNA polymerase I subunit A)
- H2AC20 (H2A clustered histone 20)
- H2BC9 (H2B clustered histone 9)
- GTF2H4 (general transcription factor IIH subunit 4)
- HDAC2 (histone deacetylase 2)
- SUDS3 (SIN3A corepressor complex component SDS3)
- TAF1B (TATA-box binding protein associated factor, RNA polymerase I subunit B)
- SAP30BP (SAP30 binding protein)
- POLR1F (RNA polymerase I subunit F)
- DNMT3B (DNA methyltransferase 3 beta)
- CCNH (cyclin H)
- H2BC11 (H2B clustered histone 11)
- MNAT1 (MNAT1 component of CDK activating kinase)
- H2AC18 (H2A clustered histone 18)
- POLR1H (RNA polymerase I subunit H)
- H2BC3 (H2B clustered histone 3)
- H2AC14 (H2A clustered histone 14)
- H2AC4 (H2A clustered histone 4)
- H2BC5 (H2B clustered histone 5)
- H2BC13 (H2B clustered histone 13)
- H3-3A (H3.3 histone A)
- GTF2H5 (general transcription factor IIH subunit 5)
- POLR2L (RNA polymerase II, I and III subunit L)
- CDK7 (cyclin dependent kinase 7)
- TAF1A (TATA-box binding protein associated factor, RNA polymerase I subunit A)
- POLR1G (RNA polymerase I subunit G)
- POLR1C (RNA polymerase I and III subunit C)
- H2BC21 (H2B clustered histone 21)
- TAF1D (TATA-box binding protein associated factor, RNA polymerase I subunit D)
- H2AX (H2A.X variant histone)
- POLR1D (RNA polymerase I and III subunit D)
- H2BC15 (H2B clustered histone 15)
- POLR2E (RNA polymerase II, I and III subunit E)
- TBP (TATA-box binding protein)
- SMARCA5 (SNF2 related chromatin remodeling ATPase 5)
- ERCC2 (ERCC excision repair 2, TFIIH core complex helicase subunit)
- H2AC6 (H2A clustered histone 6)
- SAP18 (Sin3A associated protein 18)
- BAZ2A (bromodomain adjacent to zinc finger domain 2A)
- H4C1 (H4 clustered histone 1)
- POLR2H (RNA polymerase II, I and III subunit H)
- UBTF (upstream binding transcription factor)
- H2BC12L (H2B clustered histone 12 like)
- TAF1C (TATA-box binding protein associated factor, RNA polymerase I subunit C)
- POLR2F (RNA polymerase II, I and III subunit F)
- MBD2 (methyl-CpG binding domain protein 2)
- TTF1 (transcription termination factor 1)
- SIN3A (SIN3 transcription regulator family member A)
- GTF2H3 (general transcription factor IIH subunit 3)

Link: https://reactome.org/PathwayBrowser/#/R-HSA-427413
